chronic rhinitis
Homo sapiens, Alliance of Genome Resources disease annotations

A rhinitis which is persistent and long-lasting. It may occur with diseases such as syphilis, tuberculosis, rhinoscleroma, rhinosporidiosis, leishmaniasis, blastomycosis, histoplasmosis, and leprosy, all of which are characterized by the formation of inflamed lesions (granulomas) and the destruction of soft tissue, cartilage, and bone. Chronic rhinitis causes nasal obstruction, pus-filled discharge from the nose, and frequent bleeding.

Identifier: DOID:8252
Parent terms: is a rhinitis
Evidence codes: IEP expression pattern

Associated genes (1):
- EDN1 (endothelin 1): marker, IEP PMID:8845175
